Striated Muscle Contraction
Mus musculus, miEAA, miRPathDB WikiPathways mature

microRNAs (3):
- mmu-miR-124-3p
- mmu-miR-29b-1-5p
- mmu-miR-1a-3p
